# Mouse 326 L6 CT CTX

Organism: Mus musculus
Source: Enrichr library Allen Brain Atlas 10x scRNA 2021
Set type: marker genes of a cell type
Resource: https://portal.brain-map.org/

Up-regulated or higher (13):
- Tet3 (tet methylcytosine dioxygenase 3)
- Gadd45a (growth arrest and DNA-damage-inducible 45 alpha)
- Kcna1 (potassium voltage-gated channel, shaker-related subfamily, member 1)
- Kcnk1 (potassium channel, subfamily K, member 1)
- Map3k5 (mitogen-activated protein kinase kinase kinase 5)
- Ccl27a (C-C motif chemokine ligand 27A)
- Asap2 (ArfGAP with SH3 domain, ankyrin repeat and PH domain 2)
- Atf6 (activating transcription factor 6)
- Med10 (mediator complex subunit 10)
- Rprm (reprimo, TP53 dependent G2 arrest mediator candidate)
- Tlcd4 (TLC domain containing 4)
- Scg3 (secretogranin III)
- Ephb1 (Eph receptor B1)

Down-regulated or lower (11):
Cdk14, Cacna1b, Serpini1, Lingo2, Rasgrf1, Dpp6, Chl1, Tmem178b, Pnma8b, Kcnb2, Thrb
